Organism: Sus scrofa
Source: Gene Ontology annotations
Aspect: biological process
Evidence codes: IEA electronic annotation

Genes annotated directly (1):
- MTOR (mechanistic target of rapamycin kinase): involved in, IEA

GO term: regulation of locomotor rhythm
Any process that modulates the frequency, rate or extent of locomotor rhythm.
Identifier: GO:1904059
Parent terms: is a regulation of circadian rhythm; is a regulation of behavior
Regulates: regulates locomotor rhythm
